mesenchymal to epithelial transition
Canis lupus familiaris, Gene Ontology annotations

A transition where a mesenchymal cell establishes apical/basolateral polarity, forms intercellular adhesive junctions, synthesizes basement membrane components and becomes an epithelial cell.

Identifier: GO:0060231
Synonyms: epithelial cell differentiation from mesenchymal cell; mesenchymal-epithelial transition
Parent terms: is a epithelial cell differentiation
Child terms with annotated genes: mesenchymal to epithelial transition involved in metanephros morphogenesis (5)
Aspect: biological process
Evidence codes: IEA electronic annotation; ISS sequence or structural similarity

Genes annotated directly (3):
- CTNNB1 (catenin beta 1): involved in, IEA; ISS
- DSG2 (desmoglein 2): involved in, IEA
- GATA3 (GATA binding protein 3): involved in, IEA

Further genes annotated to more specific terms (5):
- GDNF (glial cell derived neurotrophic factor)
- GREM1 (gremlin 1, DAN family BMP antagonist)
- SALL1 (spalt like transcription factor 1)
- SIX2 (SIX homeobox 2)
- SMO (smoothened, frizzled class receptor)
